Structure: forelimb epithelium
Species: Mus musculus
Database: Alliance of Genome Resources curated wild-type expression
Identifier: EMAPA:32611
Parent terms: is a limb epithelium; part of forelimb
Child terms with annotated genes: forearm epithelium (1); hand epithelium (33)
Aspect: anatomical structure

Genes expressed here (28):
- Unc5b (unc-5 netrin receptor B): (TS20, RNA in situ) PMID:12351186
- Wnt6 (WNT family member 6): (TS21, RNA in situ) PMID:19185060
- a (nonagouti): (TS21, RNA in situ) PMID:20589901
- Tspan5 (tetraspanin 5): (TS21, RNA in situ) PMID:11472858
- Slit3 (slit guidance ligand 3): (TS20, RNA in situ) PMID:10349621
- Gjb1 (gap junction protein, beta 1): (TS21, immunohistochemistry) PMID:1338686
- Gja1 (gap junction protein, alpha 1): (TS20, RNA in situ) PMID:9438343; (TS21, immunohistochemistry) PMID:1338686
- Dkk1 (dickkopf WNT signaling pathway inhibitor 1): (TS20, RNA in situ) PMID:19477957
- Ntn1 (netrin 1): (TS21, RNA in situ) PMID:12351186; (TS20, RNA in situ) PMID:12351186
- Hoxc10 (homeobox C10): (TS20, RNA in situ) PMID:9510030
- Tfap2a (transcription factor AP-2, alpha): (TS20, RNA in situ) PMID:1989904
- Wnt10a (WNT family member 10A): (TS20, RNA in situ) PMID:19185060; (TS21, RNA in situ) PMID:19185060
- Wnt11 (WNT family member 11): (TS21, RNA in situ) PMID:19185060
- Mitf (melanogenesis associated transcription factor): (TS20, RNA in situ) PMID:9510032
- Jag2 (jagged 2): (TS20, RNA in situ) PMID:9486542
- Fgf8 (fibroblast growth factor 8): (TS20, RNA in situ) PMID:19477957
- Wnt10b (WNT family member 10B): (TS20, RNA in situ) PMID:19185060; (TS21, RNA in situ) PMID:19185060
- Wnt7b (WNT family member 7B): (TS21, RNA in situ) PMID:19185060; (TS20, RNA in situ) PMID:19185060
- Nes (nestin): (TS21, immunohistochemistry) PMID:9084133
- Ror2 (receptor tyrosine kinase-like orphan receptor 2): (TS21, knock-in reporter) PMID:10700181
- Wnt3 (WNT family member 3): (TS21, RNA in situ) PMID:19185060
- Apod (apolipoprotein D): (TS21, RNA in situ) PMID:20589901
- Naip1 (NLR family, apoptosis inhibitory protein 1): (TS20, RNA in situ) PMID:11930148
- Ptch1 (patched 1): (TS20, RNA in situ) PMID:8647801
- Smarcad1 (SNF2 related chromatin remodeling ATPase with DExD box 1): (TS20, RNA in situ) PMID:1489724
- Wnt9b (WNT family member 9B): (TS21, RNA in situ) PMID:19185060
- Vegfd (vascular endothelial growth factor D): (TS21, RNA in situ) PMID:20589901
- Twist1 (twist basic helix-loop-helix transcription factor 1): (TS20, RNA in situ) PMID:8901056

Further genes annotated to more specific terms (28):
Prdm1 Nos3 Sall1 Sufu Akr1a1 Msx1 Fgf20 Rspo2 Cdkn2a Rarg Bambi Wnt5a Pkd2 Cyp26a1 Rarb Wnt4 Cdkn1a Ptch2 Krt14 Dach1 Tbx3 Sost Rara Cxcl14 Mkks
Grk2 Gas1 Sp6
